HCC1937
Homo sapiens, Harmonizome dataset Klijn et al., Nat. Biotechnol., 2015 Cell Line Gene Mutation Profiles

Set type: cell line
Association: gene-cell line associations by mutation of gene in cell line
Measurement: single nucleotide polymorphism by microarray

Genes (93):
ABCC4, AFF1, AGL, ALPG, ALPI, ARFRP1, ARID2, ASL, ATF5, BNC1, C3, CAST, CAVIN1, CCDC120, CD24, CFAP119, CGNL1, CLEC16A, COL7A1, CROCC, DHX16, DIS3, DOCK1, DTX2, DTX3L,
EBF4, EIF3CL, EPB41, EPC1, EPN3, ERCC3, ETV1, FAAH, FAM120A2P, FBRSL1, FBXO48, FLNC, FOXH1, GABARAPL2, GALNT5, GRAMD4, GSAP, GSDMB, HDAC7, HLA-DRB4, INCENP, KIF13A, KIF26A, KLHL22, KMT2C,
KMT2D, KRT20, KRT71, KRT9, LINC02874, LPCAT1, LYST, MAPK13, MAPK15, MDC1, MLLT10, MROH6, MTMR3, PCDHB13, PCSK4, PGAM2, PLCB2, PLEKHM1, PMPCA, PNKD, PPP1R8, PTPRG, RADIL, RPUSD4, RUNX1,
SAMD9, SCYL3, SPEF2, SRBD1, SREBF2, SUN3, SYTL2, TP53, TRIM25, TTC3, VPS13B, WASHC2C, ZDHHC11, ZMIZ2, ZNF277, ZNF471, ZNF707, ZNF81
